T62-Spleen Female 8W
Rattus norvegicus, Enrichr library MoTrPAC 2023

Set type: genes responding to endurance training in rat tissues
Resource: https://motrpac-data.org/

Up-regulated or higher (25):
- Bcas2 (BCAS2, pre-mRNA processing factor)
- Gtf2f1 (general transcription factor IIF subunit 1)
- Bccip (BRCA2 and CDKN1A interacting protein)
- Cracr2b (calcium release activated channel regulator 2B)
- Tnf (tumor necrosis factor)
- Slc25a39 (solute carrier family 25, member 39)
- Alas2 (5'-aminolevulinate synthase 2)
- Usp15 (ubiquitin specific peptidase 15)
- Phospho1 (phosphoethanolamine/phosphocholine phosphatase 1)
- Memo1 (mediator of cell motility 1)
- Bnip3l (BCL2 interacting protein 3 like)
- Alox15 (arachidonate 15-lipoxygenase)
- Ubb (ubiquitin B)
- Mkrn1 (makorin ring finger protein 1)
- RF00001
- Hagh (hydroxyacyl glutathione hydrolase)
- Hnrnpd (heterogeneous nuclear ribonucleoprotein D)
- Gabarapl2 (GABA type A receptor associated protein like 2)
- Fam131a (family with sequence similarity 131, member A)
- Zbtb33 (zinc finger and BTB domain containing 33)
- Dcun1d2 (defective in cullin neddylation 1 domain containing 2)
- Pglyrp3 (peptidoglycan recognition protein 3)
- Gda (guanine deaminase)
- Paics (phosphoribosylaminoimidazole carboxylase and phosphoribosylaminoimidazolesuccinocarboxamide synthase)
- Rsad2 (radical S-adenosyl methionine domain containing 2)
